Organism: Caenorhabditis elegans
Source: Gene Ontology annotations
Aspect: biological process
Evidence codes: IGI genetic interaction; IMP mutant phenotype

Genes annotated directly (6):
- dma-1 (LRRCT domain-containing protein): involved in, IGI with kpc-1 PMID:25232734; IMP PMID:25232734; IMP PMID:26974341
- grdn-1 (Girdin homolog): involved in, IMP PMID:27623382; IMP PMID:33460640
- kpc-1 (Furin-like protease kpc-1): involved in, IGI with mnr-1, dma-1, sax-7 PMID:25232734; IMP PMID:25232734; IMP PMID:26974341
- lin-44 (Abnormal cell lineage protein 44): involved in, IMP PMID:33460640
- mnr-1 (Menorin): involved in, IGI with kpc-1 PMID:25232734; IMP PMID:25232734; IMP PMID:26974341
- unc-116 (Kinesin heavy chain): involved in, IMP PMID:33460640

GO term: positive regulation of dendrite morphogenesis
Any process that activates or increases the frequency, rate or extent of dendrite morphogenesis.
Identifier: GO:0050775
Synonyms: up regulation of dendrite morphogenesis; up-regulation of dendrite morphogenesis; upregulation of dendrite morphogenesis
Parent terms: is a positive regulation of cell morphogenesis; is a positive regulation of cell projection organization; is a regulation of dendrite morphogenesis; is a positive regulation of neurogenesis
Regulates: positively regulates dendrite morphogenesis
